# cellular response to interleukin-1

Organism: Sus scrofa
Source: Gene Ontology annotations
Aspect: biological process
Evidence codes: IEA electronic annotation; ISS sequence or structural similarity

Any process that results in a change in state or activity of a cell (in terms of movement, secretion, enzyme production, gene expression, etc.) as a result of an interleukin-1 stimulus.

Genes annotated directly (1):
- HYAL1 (hyaluronidase 1): involved in, IEA; ISS

Genes annotated directly: involved in, IEA (19):
- ADAMTS12 (ADAM metallopeptidase with thrombospondin type 1 motif 12)
- ADAMTS7 (ADAM metallopeptidase with thrombospondin type 1 motif 7)
- CACTIN (cactin, spliceosome C complex subunit)
- CCL2 (chemokine (C-C motif) ligand 2)
- CXCL8 (C-X-C motif chemokine ligand 8)
- DAB2IP (DAB2 interacting protein)
- GBP1 (guanylate binding protein 1)
- HAS2 (hyaluronan synthase 2)
- HIF1A (hypoxia inducible factor 1 subunit alpha)
- HYAL2 (hyaluronidase 2)
- MAPK13 (mitogen-activated protein kinase 13)
- MYLK3 (myosin light chain kinase 3)
- NKX3-1 (NK3 homeobox 1)
- NR1D1 (nuclear receptor subfamily 1 group D member 1)
- PTGIS (prostaglandin I2 synthase)
- RELA (RELA proto-oncogene, NF-kB subunit)
- SFRP1 (secreted frizzled related protein 1)
- SOX9 (SRY-box transcription factor 9)
- USP10 (ubiquitin specific peptidase 10)

Further genes annotated to more specific terms (16):
- EGR1 (early growth response 1)
- IL1R1 (interleukin 1 receptor type 1)
- IL1RAP (interleukin 1 receptor accessory protein)
- IL36R (interleukin 36 receptor)
- IRAK1 (interleukin 1 receptor associated kinase 1)
- IRAK2 (interleukin 1 receptor associated kinase 2)
- IRAK4 (interleukin 1 receptor associated kinase 4)
- MAPK3 (mitogen-activated protein kinase 3)
- MYD88 (MYD88 innate immune signal transduction adaptor)
- NFKBIA (NFKB inhibitor alpha)
- RPS6KA4 (ribosomal protein S6 kinase A4)
- RPS6KA5 (ribosomal protein S6 kinase A5)
- ST18 (ST18 C2H2C-type zinc finger transcription factor)
- TNIP2 (TNFAIP3 interacting protein 2)
- TOLLIP (toll interacting protein)
- TRAF6 (TNF receptor associated factor 6)

Identifier: GO:0071347
Synonyms: cellular response to IL-1
Parent terms: is a response to interleukin-1; is a cellular response to cytokine stimulus
Child terms with annotated genes: interleukin-1-mediated signaling pathway (17)
